# rasa1

Organism: Homo sapiens
Source: Harmonizome dataset GeneRIF Biological Term Annotations
Set type: biological term
Association: gene-biological term associations from literature-supported statements describing functions of genes
Measurement: association by literature curation

RAS p21 protein activator (GTPase activating protein) 1. The protein encoded by this gene is located in the cytoplasm and is part of the GAP1 family of GTPase-activating proteins. The gene product stimulates the GTPase activity of normal RAS p21 but not its oncogenic counterpart. Acting as a suppressor of RAS function, the protein enhances the weak intrinsic GTPase activity of RAS proteins resulting in the inactive GDP-bound form of RAS, thereby allowing control of cellular proliferation and differentiation. Mutations leading to changes in the binding sites of either protein are associated with basal cell carcinomas. Mutations also have been associated with hereditary capillary malformations (CM) with or without arteriovenous malformations (AVM) and Parkes Weber syndrome. Alternative splicing results in two isoforms where the shorter isoform, lacking the N-terminal hydrophobic region but retaining the same activity, appears to be abundantly expressed in placental but not adult tissues. [provided by RefSeq, May 2012] (NCBI Entrez Gene Database, 5921)

Genes (6):
RASA1, MIR21, MIR31, KRAS, MIR206, SPRED1
